CHEMBL1958401
Homo sapiens, DSigDB

Evidence: kinase inhibitor profiling, Roche panel

Targets (1):
- CDC7 (cell division cycle 7): Ki 2.51189 nM
